Relations of Homo sapiens GNL3LP1 in MSigDB transcription factor motif sets, through Pathway Commons

GNL3LP1 has its expression controlled by AR; GATA1; GCM1; HAND1; MYOD1; SREBF1; STAT4; STAT5A; VDR; ZEB1; ZIC1.